Organism: Homo sapiens
Source: Gene Ontology annotations
Aspect: biological process
Further genes annotated only to more specific terms: 658
Evidence codes: IBA biological aspect of ancestor; IDA direct assay; IEA electronic annotation; ISS sequence or structural similarity; NAS non-traceable author statement; TAS traceable author statement

Genes annotated directly (13):
- AGRN (agrin): involved in, IEA
- BAIAP2L2 (BAR/IMD domain containing adaptor protein 2 like 2): involved in, ISS; IEA
- CCDC88A (coiled-coil and HOOK domain protein 88A): involved in, IDA PMID:15882442
- CHP1 (calcineurin like EF-hand protein 1): involved in, ISS
- CIBAR1 (CBY1 interacting BAR domain containing 1): involved in, IDA PMID:30404948
- CLN3 (CLN3 lysosomal/endosomal transmembrane protein, battenin): involved in, ISS; IEA
- FCHSD1 (FCH and double SH3 domains 1): involved in, IBA; IEA
- FCHSD2 (FCH and double SH3 domains 2): involved in, IBA; IEA
- HIP1R (huntingtin interacting protein 1 related): involved in, IEA
- LPCAT2 (lysophosphatidylcholine acyltransferase 2): involved in, ISS; IEA
- PMP2 (peripheral myelin protein 2): involved in, IEA
- PRKCI (protein kinase C iota): involved in, NAS PMID:11257119
- SGCZ (sarcoglycan zeta): involved in, TAS PMID:17438352

Genes annotated directly: involved in, TAS (8):
AAK1, DNM2, HSPA8, OCRL, PIK3C2A, PIP5K1C, SYNJ1, SYNJ2

Genes annotated directly: involved in, IBA (11):
DBNL, SH3GL1, TOR1AIP2, SAR1B, TMEM33, SH3GLB2, MTSS2, SH3GL3, SAR1A, SH3GLB1, MBP

GO term: membrane organization
A process which results in the assembly, arrangement of constituent parts, or disassembly of a membrane. A membrane is a double layer of lipid molecules that encloses all cells, and, in eukaryotes, many organelles; may be a single or double lipid bilayer; also includes associated proteins.
Identifier: GO:0061024
Synonyms: cellular membrane organisation; cellular membrane organization; membrane organisation
Parent terms: is a cellular component organization
Child terms with annotated genes: postsynaptic membrane organization (21); phospholipid transfer to membrane (5); vesicle budding from membrane (87); nuclear envelope organization (54); mitochondrial membrane organization (57); plasma membrane organization (120); membrane invagination (46); membrane disassembly (13); membrane raft organization (26); protein transport within lipid bilayer (5); T-tubule organization (3); neuronal ion channel clustering (14); synaptic vesicle membrane organization (19); protein insertion into membrane (60); membrane fusion (133); midbody abscission (24); membrane assembly (58); nuclear membrane organization (44); membrane fission (45); endoplasmic reticulum membrane organization (16); regulation of membrane lipid distribution (75); presynaptic membrane organization (10); lysosomal membrane organization (19); membrane tubulation (9); membrane bending (5); trans-Golgi network membrane organization (2); intermembrane lipid transfer (51)
